SK-MM-2
Homo sapiens, Harmonizome dataset Sanger Dependency Map Cancer Cell Line Proteomics

cell line derived from Plasma Cell Myeloma Tumour (Cell Model Passports, SIDM00391)

Link: https://cellmodelpassports.sanger.ac.uk/passports/SIDM00391
Set type: cell line
Association: gene-cell line associations by differential expression of genes across cell lines
Measurement: protein expression by mass spectrometry

Higher abundance (99):
- TXNL1 (thioredoxin like 1)
- MRTO4 (MRT4 homolog, ribosome maturation factor)
- THYN1 (thymocyte nuclear protein 1)
- FKBP11 (FKBP prolyl isomerase 11)
- PDK1 (pyruvate dehydrogenase kinase 1)
- PPOX (protoporphyrinogen oxidase)
- HAX1 (HCLS1 associated protein X-1)
- DDX39A (DExD-box helicase 39A)
- ASB7 (ankyrin repeat and SOCS box containing 7)
- GLT8D1 (glycosyltransferase 8 domain containing 1)
- PRKRA (protein activator of interferon induced protein kinase EIF2AK2)
- RRP9 (ribosomal RNA processing 9, U3 small nucleolar RNA binding protein)
- VPS4B (vacuolar protein sorting 4 homolog B)
- CTSH (cathepsin H)
- PHIP (PHIP subunit of CUL4-Ring ligase complex)
- SRP54 (signal recognition particle 54)
- CANX (calnexin)
- TPD52 (tumor protein D52)
- ASS1 (argininosuccinate synthase 1)
- POSTN (periostin)
- KRI1 (KRI1 homolog)
- MBD2 (methyl-CpG binding domain protein 2)
- GCDH (glutaryl-CoA dehydrogenase)
- HNRNPA1 (heterogeneous nuclear ribonucleoprotein A1)
- ALDH1L2 (aldehyde dehydrogenase 1 family member L2)
- ACTG1P22 (actin gamma 1 pseudogene 22)
- NADK2 (NAD kinase 2, mitochondrial)
- LONP1 (lon peptidase 1, mitochondrial)
- MIEF1 (mitochondrial elongation factor 1)
- GRWD1 (glutamate rich WD repeat containing 1)
- IGSF3 (immunoglobulin superfamily member 3)
- NCLN (nicalin)
- UQCC1 (ubiquinol-cytochrome c reductase complex assembly factor 1)
- C8orf33 (chromosome 8 open reading frame 33)
- COMTD1 (catechol-O-methyltransferase domain containing 1)
- SYNCRIP (synaptotagmin binding cytoplasmic RNA interacting protein)
- ACAD8 (acyl-CoA dehydrogenase family member 8)
- PM20D2 (peptidase M20 domain containing 2)
- MTDH (metadherin)
- GLMN (glomulin)
- GIT2 (GIT ArfGAP 2)
- TMX2 (thioredoxin related transmembrane protein 2)
- NBN (nibrin)
- WAPL (WAPL cohesin release factor)
- TBC1D13 (TBC1 domain family member 13)
- FHIT (fragile histidine triad diadenosine triphosphatase)
- CNTN5 (contactin 5)
- INTS5 (integrator complex subunit 5)
- ACAT1 (acetyl-CoA acetyltransferase 1)
- SYTL1 (synaptotagmin like 1)
- LRRK1 (leucine rich repeat kinase 1)
- F5 (coagulation factor V)
- ARMC1 (armadillo repeat containing 1)
- LOC105369341 (uncharacterized LOC105369341)
- SRP72 (signal recognition particle 72)
- FECH (ferrochelatase)
- ARMCX3 (armadillo repeat containing X-linked 3)
- UBE2J1 (ubiquitin conjugating enzyme E2 J1)
- ALDH1L1 (aldehyde dehydrogenase 1 family member L1)
- STRBP (spermatid perinuclear RNA binding protein)
- CLPTM1L (CLPTM1 like)
- TJP1 (tight junction protein 1)
- GMPPB (GDP-mannose pyrophosphorylase B)
- NDUFAF3 (NADH:ubiquinone oxidoreductase complex assembly factor 3)
- DNAJC1 (DnaJ heat shock protein family (Hsp40) member C1)
- ATP13A1 (ATPase 13A1)
- USP7 (ubiquitin specific peptidase 7)
- UBA5 (ubiquitin like modifier activating enzyme 5)
- FBL (fibrillarin rRNA 2'-O-methyltransferase)
- OTUD6B (OTU deubiquitinase 6B)
- CYP24A1 (cytochrome P450 family 24 subfamily A member 1)
- YTHDF3 (YTH N6-methyladenosine RNA binding protein F3)
- TXNDC5 (thioredoxin domain containing 5)
- SRPRB (SRP receptor subunit beta)
- MBD1 (methyl-CpG binding domain protein 1)
- CHMP2A (charged multivesicular body protein 2A)
- DCPS (decapping enzyme, scavenger)
- SND1 (staphylococcal nuclease and tudor domain containing 1)
- BCL2 (BCL2 apoptosis regulator)
- NUCLEOLIN (nucleolin multifunctional protein)
- BCKDHB (branched chain keto acid dehydrogenase E1 subunit beta)
- AFF1 (ALF transcription elongation factor 1)
- EEF1A2 (eukaryotic translation elongation factor 1 alpha 2)
- RPL30 (ribosomal protein L30)
- SSR4 (signal sequence receptor subunit 4)
- CCDC12 (coiled-coil domain containing 12)
- ME2 (malic enzyme 2)
- SEC11C (SEC11 homolog C, signal peptidase complex subunit)
- GORASP2 (golgi reassembly stacking protein 2)
- GNL2 (G protein nucleolar 2)
- SERF2 (small EDRK-rich factor 2)
- LMAN1 (lectin, mannose binding 1)
- EBAG9 (estrogen receptor binding site associated antigen 9)
- SPCS2 (signal peptidase complex subunit 2)
- SRP68 (signal recognition particle 68)
- SPCS3 (signal peptidase complex subunit 3)
- BCKDHA (branched chain keto acid dehydrogenase E1 subunit alpha)
- EIF2AK3 (eukaryotic translation initiation factor 2 alpha kinase 3)
- TRIM72 (tripartite motif containing 72)

Lower abundance (100):
AAGAB, ACSL3, ACSM4, ACTBL2, ADAM15, AMFR, ANXA1, ARID3B, ASMTL, ATF7, ATPAF1, BLVRA, BPHL, C9orf78, CALD1, CDK5R2, CHD1L, CNN3, COG2, CORO1B, CSRP1, CTDSPL2, DDAH1, DEK, DPH5,
EPB41L2, ERCC3, ERI1, EXOC5, EXOG, FABP5P11, FAM177A1, FKBPL, FLG, GNG10, GPR82, GTF3C5, HAUS1, HDHD3, HK1, IGF2BP2, JCAD, KIAA1191, KIF18A, KRT24, LACTB, LANCL1, LGALS3BP, LOC101060177, MAP2K4,
MED26, MEF2B, MUC1, MYO1B, MYO1C, NAP1L5, NENF, NEU1, NPLOC4, NT5DC1, ORC6, OSBP2, PACSIN3, PCLO, PIR, PLBD2, POLG2, PPP1R9A, PTRH1, RABGEF1, RALB, RB1, RCN2, RCOR1, RPE,
RXRB, S100A6, SDCBP, SF3B1, SIPA1L1, SLC19A1, SLC25A24, STAT3, SURF1, SYPL1, TBC1D22A, TBCEL, TKTL2, TOR1AIP2, TOR2A, TP63, TPM4, TRAF3IP3, TUBB2A, TXNDC12, UNC119B, UTRN, VCL, WFS1, WWOX
